Organism: Homo sapiens
Source: ChEA3, literature ChIP-seq library
Content: genes bound by the factor in one published ChIP-seq study

Putative targets (841):
AAAS, AAK1, ABTB2, ACBD6, ACOX1, ACP1, ACTN4, ACYP1, ADCYAP1, AEN, AFG1L, AHI1, AKR1B1, ALDOA, ALG8, AMD1, ANAPC15, ANKH, ANKRD13C-DT, ANLN, ANP32A, ANP32E, AP2A1, AP2S1, APBB1IP,
ARAP2, ARHGAP19, ARHGAP5, ARHGAP9, ARHGEF17, ARID1A, ARID2, ARID3B, ARL15, ARL5B, ARL6, ARL6IP6, ARPC2, ARPP19, ARPP21, ASF1B, ASPM, ATAD2, ATF6, ATG3, ATG4C, ATP2B4, ATP5IF1, ATP5MC1, ATP9A,
AURKB, B2M, BABAM1, BARD1, BIRC3, BIRC5, BLM, BMP2K, BOLA1, BORA, BRCA1, BRCA2, BRD2, BRD8, BRIP1, BRIX1, BRME1, BUB1, BUB1B, BUB3, C19orf48P, C2CD3, C2orf69, C5orf34, CACYBP,
CALM2, CAMK4, CAMLG, CAND1, CAPZA1, CASP8, CASP8AP2, CBX5, CCDC15, CCDC28A, CCDC34, CCDC77, CCDC90B, CCDC97, CCNA2, CCNB1, CCNB2, CCNG2, CCNT1, CCNT2, CCP110, CD1B, CD99, CDC14A, CDC23,
CDC25C, CDC45, CDC6, CDC7, CDCA2, CDCA3, CDCA5, CDCA7, CDCA8, CDK1, CDK13, CDK19, CDK5RAP2, CDK5RAP3, CDK6, CDKAL1, CDKN1A, CDKN2D, CENPA, CENPF, CENPI, CENPK, CENPO, CENPP, CEP152,
CEP41, CEP44, CEP76, CEP97, CFAP20, CHCHD2, CHCHD3, CHD1, CHEK1, CHM, CHMP6, CHST12, CHUK, CIAO2A, CIC, CIP2A, CIT, CKAP2L, CKLF, CLK1, CLSPN, CLTA, CMC2, CNOT1, CNOT4,
COG1, COG4, COMTD1, COQ4, COQ8B, COX6C, COX8A, CREBZF, CRYBG1, CSTF1, CSTF2T, CTDSP1, CTDSPL2, CTF2P, CUL3, CUX1, CXCR4, CXXC1, CYB5B, CYB5R4, DARS1, DARS2, DBF4B, DCAF11, DCAF6,
DCLRE1B, DCLRE1C, DCP2, DDB2, DDIAS, DDX17, DDX19A, DDX23, DDX39B, DEK, DEPDC1B, DHDDS, DHPS, DHRS3, DHX15, DLGAP5, DLST, DLX1, DMTF1, DNAJC3, DNAJC9, DNER, DPF1, DRC9, DRG1,
DROSHA, DSCC1, DTL, DUT, DYNC1I2, E2F3, ECHDC1, EDC3, EED, EHMT2, EIF3F, EIF4A2, EIF4B, EIF5A, ELF2, ELOC, EMC3, ENOSF1, ENTPD4, ERAL1, ERLIN1, ESCO2, ESPL1, ESYT1, ESYT2,
ETV3, EXO1, EXOSC9, FAAP24, FAF1, FAM111A, FAM133B, FAM89B, FANCC, FANCD2, FANCM, FBXL13, FBXL17, FBXL20, FBXO5, FBXO8, FDXR, FEN1, FGD6, FGF9, FHIP1B, FHOD3, FICD, FKBP3, FLAD1,
FOS, FOSB, FOXM1, FOXN4, FOXRED2, FUBP1, FUS, FYN, GABPB2, GAPDH, GARS1, GCOM1, GEN1, GINS3, GINS4, GLRX5, GMNN, GNAI3, GNPAT, GOLT1B, GORAB, GORASP2, GPANK1, GPS2, GRP,
GSK3A, GTF3C5, GTSE1, GYPC, H1-2, H1-3, H1-5, H2AC11, H2AC14, H2AC16, H2AX, H2AZ2, H2BC10, H2BC11, H2BC12, H2BC14, H2BC17, H2BC21, H3-3A, H3C10, H3C11, H3C2, H3C4, H3C8, H4C1,
H4C12, H4C13, H4C2, H4C4, H4C5, H4C8, HACD2, HAT1, HAUS1, HAUS2, HAUS8, HEATR1, HELLS, HES7, HEXIM1, HEXIM2, HHIP, HIF1A, HIRA, HLTF, HMG20A, HMGB1, HMGB2, HMGN5, HMMR,
HNRNPA0, HNRNPA1, HNRNPA2B1, HNRNPAB, HNRNPD, HNRNPH3, HNRNPUL1, HOOK3, HS2ST1, HSP90B1, HSPA14, HSPA4L, HSPA8, HSPH1, ICAM3, ID1, IFT80, IGF2BP3, IKZF1, IL10, INCENP, ING3, ING4, IQGAP3, IRAG2,
IRF3, ITGB3BP, IWS1, JUNB, KAT7, KATNAL1, KAZALD1, KBTBD4, KDM4D, KIAA0825, KIAA1143, KIF11, KIF15, KIF18A, KIF20A, KIF20B, KIF2C, KIF4A, KIFC1, KLF12, KMT2A, KMT5C, KNL1, KNTC1, KPNB1,
KYAT1, L3MBTL2, LARP4, LDHB, LEF1, LINC00471, LIX1L, LMAN1, LMNB1, LPIN1, LRR1, LRRC1, LSM3, LSM4, LTN1, MAD2L1, MAGOHB, MAMSTR, MANBA, MAP3K11, MAP3K7, MASTL, MATR3, MAZ, MBD1,
MBNL1, MCM10, MCM3, MCM4, MCM5, MCM8, MDH1, MED6, MESD, METTL1, METTL16, METTL4, MEX3C, MFAP1, MICU1, MKI67, MLLT6, MMAB, MMUT, MND1, MNT, MORF4L1, MPDU1, MPV17, MRE11,
MRPL17, MRPL42, MRPL57, MRPS11, MSH3, MSH5, MSL2, MT2A, MTBP, MTERF3, MTF2, MTFR2, MTHFD1, MTPAP, MTREX, MUC1, MXI1, MYC, MYL6B, NAA15, NASP, NCAPG2, NCLN, NDC1, NDC80,
NDUFA5, NDUFB3, NEDD1, NEDD4, NEGR1, NEK2, NEMP1, NEU1, NFE2L1, NFE2L2, NIF3L1, NIN, NLN, NNT, NOC3L, NOL8, NOLC1, NONO, NPAT, NPM1, NSD1, NSD3, NT5M, NUCKS1, NUDT15,
NUDT2, NUDT21, NUF2, NUP107, NUP153, NUP155, NUP205, NUP35, NUP85, NUSAP1, NXPH4, OGT, ORC1, ORC6, OTUD6B, PAN2, PANK2, PANX1, PAQR8, PARP4, PAX5, PBK, PCLAF, PCNA, PDS5A,
PELI2, PEX13, PEX19, PFDN5, PFDN6, PGGT1B, PGRMC1, PHF12, PHF5A, PHIP, PIH1D1, PIM1, PJA2, PLEKHA8P1, PLEKHH3, PLK1, PLK4, PLXDC1, PM20D2, PMAIP1, PNKP, PNPO, POGZ, POLA1, POLA2,
POLD3, POLE2, POLK, POLQ, POLR1E, POLR1G, POLR2H, POLR2K, PPIG, PPIH, PPIL3, PPM1B, PPM1D, PPME1, PPP2R5A, PPP2R5C, PPP3R1, PPP6R3, PPRC1, PPWD1, PRDM10, PRIM1, PRIM2, PRKCQ, PRKCSH,
PRPF31, PRPF40B, PRR11, PRR3, PRRC2C, PSMA1, PSMA3, PSMA8, PSMC3, PSMC3IP, PTBP1, PTDSS1, PTGER4, PTGR3, PTMA, PTPN7, PURG, PUS10, PYM1, RAB30, RACGAP1, RACK1, RAD18, RAD51AP1, RAD51C,
RAD54B, RAD54L, RAD9B, RAP1A, RAP2A, RAP2B, RASGEF1B, RASIP1, RAVER1, RB1, RBBP8, RBL1, RBM12B, RBM15, RBM25, RBMS1, RBSN, RCOR3, RECQL, RER1, RFC1, RFC2, RFC3, RFC4, RFWD3,
RGMB, RHOH, RIF1, RNASEH2A, RNASEK, RNF121, RNF138, RNF168, RNF213, RNF34, RNF5, RORB, RPA2, RPL28, RPL35A, RPL41, RPRD2, RPS12, RPS13, RPS27A, RRAGB, RRM1, RRM2, RTEL1, RTKN2,
RTTN, RUNX1, S100A13, SAE1, SAP30, SAP30L, SARNP, SART3, SASS6, SCARNA4, SDHAF3, SEC22B, SENP1, SERBP1, SERF2, SERINC1, SESN1, SET, SF3B3, SF3B4, SFPQ, SGO1, SGO2, SHCBP1, SHQ1,
SINHCAF, SKIDA1, SKP2, SLA, SLBP, SLC11A2, SLC1A5, SLC20A1, SLC30A7, SLC38A1, SLC39A8, SLC3A2, SLC9A6, SLFN11, SMAD1, SMARCAD1, SMC1A, SMC2, SMC3, SMC4, SMG9, SMS, SNAP25, SNORD18A, SNORD19,
SNORD26, SNORD48, SNORD72, SNRK, SNRNP40, SNRNP70, SNRPA, SNRPA1, SNRPB, SNRPC, SNRPG, SP1, SPAG5, SPATA41, SPC25, SPCS2, SPEN, SPPL2A, SRP9, SRRT, SRSF1, SRSF2, SRSF3, SSBP1, SSR2,
ST8SIA4, STAG2, STIL, STIM2, STK17A, STRADA, STT3A, STXBP5, SUCLG1, SUMO1, SUPT16H, SUPT4H1, SUV39H1, SUV39H2, TAOK2, TBC1D15, TBC1D25, TCERG1, TCHP, TDRD3, TENT2, TERF1, TEX2, TFPT, TGFB1,
TGFBR1, TGOLN2, THAP9, THOC1, TIA1, TIMELESS, TIMM44, TIMM9, TJAP1, TJP2, TLE4, TMA16, TMC4, TMED5, TMEM138, TMEM167A, TMEM18, TMEM209, TMEM237, TMEM38B, TMEM97, TMPO, TMTC2, TMX1, TNKS,
TNKS2, TOP2A, TOP3A, TOPORS, TP53, TPRKB, TPX2, TRA2B, TRAIP, TRIP13, TRMT13, TRMT44, TROAP, TRUB2, TSLIG1, TTC21B, TTC33, TTC9C, TTF1, TTF2, TTI1, TTK, TUT4, UBAP2, UBE2D3,
UBE2M, UBE2S, UCHL5, UCK2, UFC1, UFD1, UMPS, UQCRC2, USP1, USP37, USP49, USP5, UVRAG, VANGL1, VIRMA, VPS13B, VPS29, VPS52, VRK1, WARS2, WASHC3, WDR33, WDR53, WDR76, WIPF2,
WNK1, WWOX, XPO1, XRCC2, XRCC4, XRCC6, XRN1, YARS1, YBX1, YEATS4, YJU2, YWHAB, ZC3H10, ZCWPW1, ZDHHC5, ZDHHC6, ZFP30, ZFP36L1, ZGRF1, ZKSCAN8, ZNF143, ZNF157, ZNF175, ZNF180, ZNF184,
ZNF207, ZNF219, ZNF331, ZNF382, ZNF41, ZNF420, ZNF480, ZNF566, ZNF583, ZNF668, ZNF688, ZNF691, ZRANB2, ZRANB3, ZWILCH, ZWINT

Experiment (factor, PMID, method, cell type, species): E2F4 17652178 CHIPCHIP JURKAT HUMAN
